# TG(18:1(11Z)/20:5(5Z,8Z,11Z,14Z,17Z)/22:4(7Z,10Z,13Z,16Z))

Organism: Homo sapiens
Source: Harmonizome dataset HMDB Metabolites of Enzymes
Set type: metabolite
Association: protein-metabolite associations by manual literature curation
Measurement: association by literature curation

Genes (34):
- APOA1 (apolipoprotein A1)
- APOA4 (apolipoprotein A4)
- APOA5 (apolipoprotein A5)
- APOB (apolipoprotein B)
- APOC3 (apolipoprotein C3)
- APOE (apolipoprotein E)
- CD36 (CD36 molecule (CD36 blood group))
- CEL (carboxyl ester lipase)
- CES1 (carboxylesterase 1)
- CETP (cholesteryl ester transfer protein)
- CPT1A (carnitine palmitoyltransferase 1A)
- CPT1B (carnitine palmitoyltransferase 1B)
- CPT2 (carnitine palmitoyltransferase 2)
- DGAT1 (diacylglycerol O-acyltransferase 1)
- DGAT2 (diacylglycerol O-acyltransferase 2)
- LIPA (lipase A, lysosomal acid type)
- LIPC (lipase C, hepatic type)
- LIPE (lipase E, hormone sensitive type)
- LIPF (lipase F, gastric type)
- LIPG (lipase G, endothelial type)
- LPL (lipoprotein lipase)
- MGLL (monoglyceride lipase)
- MOGAT1 (monoacylglycerol O-acyltransferase 1)
- MOGAT2 (monoacylglycerol O-acyltransferase 2)
- MOGAT3 (monoacylglycerol O-acyltransferase 3)
- MTTP (microsomal triglyceride transfer protein)
- P4HB (prolyl 4-hydroxylase subunit beta)
- PLB1 (phospholipase B1)
- PNLIP (pancreatic lipase)
- PNLIPRP1 (pancreatic lipase related protein 1)
- PNLIPRP2 (pancreatic lipase related protein 2 (gene/pseudogene))
- PNPLA3 (patatin like domain 3, 1-acylglycerol-3-phosphate O-acyltransferase)
- PNPLA4 (patatin like domain 4, phospholipase and triacylglycerol lipase)
- SLC27A1 (solute carrier family 27 member 1)

Link: http://www.hmdb.ca/metabolites/HMDB49630
